Pdgfrapha+ Cell Lung Mouse
Mus musculus, Enrichr library CellMarker 2024

Set type: marker genes of a cell type
Resource: http://bio-bigdata.hrbmu.edu.cn/CellMarker/

Genes (11):
Hhip Lum Igfbp3 Tgfbi Rgs2 Scgb1a1 Enpp2 Ier3 P2ry14 Plat Gmnn
